# spermatogenic failure 75

Organism: Homo sapiens
Source: Rat Genome Database disease ontology annotations
Evidence codes: IAGP association of genotype and phenotype

A spermatogenic failure characterized by nonobstructive azoospermia resulting from maturation arrest at the spermatocyte stage that has material basis in homozygous or compound heterozygous mutation in the SHOC1 gene on chromosome 9q31.3.

Genes annotated directly (1):
- SHOC1 (shortage in chiasmata 1): IAGP from ClinVar; IAGP from OMIM; IAGP from ClinVar PMID:25741868

Identifier: DOID:0070574
Synonyms: SHOC1-RELATED CONDITION; SPGF75
Parent terms: is a autosomal recessive disease; is a spermatogenic failure
